Organism: Caenorhabditis elegans
Source: Alliance of Genome Resources disease annotations
Evidence codes: IEA electronic annotation

Associated genes (2):
- ceh-33 (Homeobox protein ceh-33): implicated via orthology, IEA based on SIX1 (Hsa)
- ceh-34 (Homeobox protein ceh-34): implicated via orthology, IEA based on SIX1 (Hsa)

Disease: autosomal dominant nonsyndromic deafness 23
An autosomal dominant nonsyndromic deafness that is characterized by prelingual onset with high frequency progressive hearing loss and has material basis in mutation in the SIX1 gene on chromosome 14q23.
Identifier: DOID:0110553
Synonyms: autosomal dominant deafness 23; AUTOSOMAL DOMINANT NONSYNDROMIC HEARING LOSS 23; deafness, autosomal dominant nonsyndromic sensorineural 23; DFNA23
Parent terms: is a autosomal dominant nonsyndromic deafness
